cellular aromatic compound metabolic process (part 1 of 2)
Homo sapiens, Harmonizome dataset GO Biological Process Annotations 2015

The chemical reactions and pathways involving aromatic compounds, any organic compound characterized by one or more planar rings, each of which contains conjugated double bonds and delocalized pi electrons, as carried out by individual cells. (Gene Ontology, GO_0006725)

Link: http://amigo.geneontology.org/amigo/term/GO:0006725
Set type: biological process

Genes (4218):
A1CF, AAAS, AADAT, AANAT, AARS1, AARS2, ABCB6, ABCC1, ABCD4, ABCE1, ABCG2, ABL1, ABLIM2, ABLIM3, ABRA, ABRAXAS1, ABT1, ACACA, ACACB, ACAD8, ACD, ACHE, ACIN1, ACLY, ACMSD,
ACOT7, ACP3, ACSM1, ACTL6A, ACTL6B, ACTR5, ACTR8, ADA, ADA2, ADAD1, ADAD2, ADAR, ADARB1, ADARB2, ADAT1, ADAT2, ADAT3, ADCY1, ADCY10, ADCY2, ADCY3, ADCY4, ADCY5, ADCY6, ADCY7,
ADCY8, ADCY9, ADCYAP1, ADIRF, ADK, ADM, ADNP, ADNP2, ADORA2A, ADRA1D, ADRA2A, ADRM1, ADSL, ADSS1, ADSS2, AEBP1, AEBP2, AEN, AFF2, AFF3, AFF4, AFMID, AGGF1, AGO1, AGO2,
AGO3, AGO4, AGTR2, AGXT2, AHCY, AHCYL1, AHCYL2, AHR, AHRR, AICDA, AIFM1, AIMP1, AIMP2, AIRE, AJUBA, AK1, AK2, AK3, AK5, AK6, AK7, AK8, AK9, AKAP17A, AKAP8,
AKIRIN2, AKNA, ALAD, ALAS1, ALAS2, ALDH1L1, ALDH1L2, ALDH6A1, ALDOA, ALDOB, ALKBH1, ALKBH2, ALKBH3, ALKBH4, ALKBH5, ALKBH8, ALX1, ALX3, ALX4, ALYREF, AMBP, AMD1, AMDHD1, AMN, AMPD1,
AMPD2, AMPD3, ANG, ANK1, ANP32A, ANXA1, AOC2, AP5S1, AP5Z1, APBB1, APEX1, APEX2, APIP, APLF, APLP1, APOBEC1, APOBEC2, APOBEC3C, APOBEC3F, APOBEC3G, APOBEC3H, APOBEC4, APP, APRT, APTX,
AQP1, AQR, AR, ARGFX, ARGLU1, ARHGAP22, ARHGAP35, ARID1A, ARID1B, ARID2, ARID3A, ARID3B, ARID3C, ARID4A, ARID4B, ARID5A, ARID5B, ARL6IP4, ARNT, ARNT2, ARRB1, ARRB2, ARX, ASCC1, ASCC2,
ASCC3, ASCL1, ASCL2, ASCL3, ASCL4, ASF1A, ASF1B, ASH1L, ASH2L, ASIP, ASMT, ASPDH, ASTE1, ASXL1, ASXL2, ASXL3, ASZ1, ATAD2, ATF1, ATF2, ATF3, ATF4, ATF5, ATF6, ATF6B,
ATF7, ATF7IP, ATF7IP2, ATG16L1, ATG16L2, ATG5, ATG7, ATIC, ATM, ATMIN, ATN1, ATOH1, ATOH7, ATOH8, ATP1B4, ATP23, ATP2B2, ATP5F1A, ATP5F1B, ATP5F1C, ATP5F1D, ATP5F1E, ATP5IF1, ATP5MC1, ATP5MC2,
ATP5MC3, ATP5ME, ATP5MF, ATP5MG, ATP5MGL, ATP5PB, ATP5PD, ATP5PF, ATP5PO, ATP6V0A1, ATP6V0A2, ATP6V0A4, ATP6V1A, ATP6V1B1, ATP6V1B2, ATP7A, ATR, ATRIP, ATRX, ATXN1, ATXN1L, ATXN2, ATXN3, ATXN3L, ATXN7,
ATXN7L3, AXIN1, AXIN2, AZGP1, B4GALNT2, BABAM1, BABAM2, BACH1, BACH2, BAD, BAHD1, BANF1, BANP, BARD1, BARHL1, BARHL2, BARX1, BARX2, BATF, BATF2, BATF3, BAZ1A, BAZ1B, BAZ2A, BAZ2B,
BBX, BCAS2, BCAS3, BCCIP, BCDIN3D, BCL11A, BCL11B, BCL2, BCL3, BCL6, BCL9L, BCLAF1, BCOR, BCORL1, BDH2, BDP1, BHLHA15, BHLHA9, BHLHE22, BHLHE23, BHLHE40, BHLHE41, BHMT, BHMT2, BICD1,
BIRC2, BIRC5, BLM, BLVRA, BLVRB, BMAL1, BMAL2, BMPR1A, BMPR2, BNC1, BNC2, BOP1, BPNT1, BPTF, BRCA1, BRCA2, BRCC3, BRD2, BRD3, BRD4, BRD7, BRD8, BRD9, BRDT, BRF1,
BRF2, BRIP1, BRMS1, BRMS1L, BRPF1, BRWD1, BSX, BTBD9, BTF3, BTG2, BTK, BUD13, BUD23, BUD31, BYSL, BZW1, C1D, C1QBP, C5AR1, CACNB4, CACTIN, CAD, CALCOCO1, CALCRL, CAMTA1,
CAMTA2, CAND2, CARD11, CARF, CARM1, CARMIL1, CARS1, CARS2, CASC3, CASK, CASP3, CASP8AP2, CASZ1, CAT, CAVIN1, CAVIN4, CBFA2T3, CBFB, CBLIF, CBX2, CBX3, CBX4, CBX6, CBX7, CBX8,
CC2D1A, CC2D1B, CCAR1, CCAR2, CCDC59, CCDC85B, CCDC88A, CCN2, CCNB1IP1, CCNC, CCND1, CCNE1, CCNE2, CCNH, CCNK, CCNL1, CCNL2, CCNO, CCNT1, CCNT2, CD2BP2, CD320, CD40LG, CDA, CDC14B,
CDC25A, CDC25C, CDC34, CDC40, CDC45, CDC5L, CDC6, CDC7, CDC73, CDCA5, CDCA7, CDCA7L, CDK1, CDK12, CDK13, CDK2, CDK2AP1, CDK5RAP1, CDK7, CDK8, CDK9, CDKAL1, CDKN1C, CDKN2B, CDKN2D,
CDT1, CDX2, CDX4, CDYL, CEBPA, CEBPB, CEBPD, CEBPE, CEBPG, CEBPZ, CECR2, CELF1, CELF2, CELF3, CELF4, CELF5, CELF6, CENPF, CENPU, CEP164, CETN2, CGAS, CGGBP1, CHAF1A, CHAF1B,
CHCHD10, CHCHD3, CHD1, CHD1L, CHD2, CHD3, CHD4, CHD5, CHD6, CHD7, CHD8, CHD9, CHEK1, CHEK2, CHERP, CHMP1A, CHRAC1, CHRNA4, CHTF18, CHTOP, CHURC1, CIART, CIB1, CIC, CIDEA,
CIDEC, CIITA, CINP, CIPC, CIRSR, CITED1, CITED2, CITED4, CLASRP, CLNS1A, CLOCK, CLP1, CLSPN, CMPK1, CMPK2, CMTR1, CMTR2, CNBP, CNOT1, CNOT10, CNOT11, CNOT12, CNOT2, CNOT3, CNOT4,
CNOT6, CNOT6L, CNOT7, CNOT8, CNOT9, CNP, COASY, COL4A2, COMMD1, COMMD10, COMMD2, COMMD3, COMMD4, COMMD5, COMMD6, COMMD7, COMMD8, COMMD9, COMT, COPRS, COPS2, COPS5, COX10, COX15, CPEB1,
CPOX, CPQ, CPSF1, CPSF2, CPSF3, CPSF4, CPSF6, CPSF7, CRCP, CREB1, CREB3, CREB3L1, CREB3L2, CREB3L3, CREB3L4, CREB5, CREBBP, CREBL2, CREBRF, CREBZF, CREM, CRMP1, CRNKL1, CROT, CRTC1,
CRTC2, CRTC3, CRX, CRY1, CRY2, CRYM, CSDC2, CSDE1, CSGALNACT1, CSNK1D, CSNK2A1, CSNK2A2, CSRNP1, CSRNP2, CSRNP3, CSTF1, CSTF2, CSTF2T, CSTF3, CTBP1, CTBP2, CTC1, CTCF, CTCFL, CTDP1,
CTIF, CTNNB1, CTNNBL1, CTNND1, CTNND2, CTNS, CTPS1, CTPS2, CTR9, CTRB2, CTU1, CTU2, CUBN, CUL4A, CUL4B, CUX1, CUX2, CWC15, CWC22, CWC27, CXXC1, CYB5R4, CYCS, CYP11A1, CYP17A1,
CYP1A1, CYP1A2, CYP1B1, CYP2A13, CYP2A6, CYP2A7, CYP2D6, CYP2F1, CYP2W1, CYP4B1, DACH2, DALRD3, DAO, DAPK3, DARS1, DARS2, DAXX, DBF4, DBH, DBP, DBR1, DCAF1, DCAF13, DCAKD, DCANP1,
DCK, DCLRE1A, DCLRE1B, DCLRE1C, DCP1A, DCP1B, DCP2, DCPS, DCT, DCTD, DCTPP1, DCXR, DDB1, DDB2, DDC, DDI2, DDIT3, DDN, DDT, DDX1, DDX11, DDX17, DDX20, DDX21, DDX23,
DDX24, DDX39A, DDX39B, DDX3X, DDX4, DDX41, DDX46, DDX47, DDX5, DDX51, DDX54, DDX56, DDX6, DEAF1, DEDD, DEDD2, DEK, DENND4A, DEPDC1, DERA, DFFA, DFFB, DGCR8, DGUOK, DHFR,
DHFR2, DHODH, DHX15, DHX16, DHX29, DHX30, DHX32, DHX33, DHX34, DHX35, DHX36, DHX37, DHX38, DHX40, DHX57, DHX8, DHX9, DICER1, DIDO1, DIMT1, DIO1, DIO2, DIO3, DIRAS3, DIS3,
DIS3L, DIS3L2, DKC1, DLG1, DLG2, DLG3, DLG4, DLX5, DMAC2L, DMAP1, DMBX1, DMC1, DMRT1, DMRT2, DMRT3, DMRTA1, DMRTB1, DMRTC2, DMTF1, DNA2, DNAJA3, DNAJB11, DNAJC2, DNAJC8, DNASE1,
DNASE1L1, DNASE1L2, DNASE1L3, DNASE2, DNASE2B, DNMT1, DNMT3A, DNMT3B, DNMT3L, DNPH1, DNTT, DNTTIP1, DNTTIP2, DPAGT1, DPF1, DPF2, DPF3, DPM1, DPPA2, DPPA4, DPRX, DPY30, DPYD, DPYS, DPYSL2,
DPYSL3, DPYSL4, DPYSL5, DQX1, DR1, DRAP1, DRD1, DRD2, DRD3, DRD4, DRG1, DRGX, DROSHA, DSCC1, DTD1, DTD2, DTL, DTX1, DTX3L, DTYMK, DUOX1, DUOX2, DUS1L, DUS2, DUS3L,
DUS4L, DUSP11, DUT, DUX1, DUX4L4, DUXA, DVL1, DVL2, DXO, DYNLL1, E2F1, E2F2, E2F3, E2F4, E2F5, E2F6, E2F7, E2F8, E4F1, EAF1, EAF2, EARS2, EBF1, EBF2, EBF3,
EBF4, ECD, EDC3, EDC4, EDF1, EDRF1, EED, EEF1A1, EEF1D, EEF1E1, EEPD1, EFCAB6, EFTUD2, EGF, EGR1, EGR2, EGR3, EGR4, EHF, EHMT1, EHMT2, EID1, EID2, EID2B, EID3,
EIF2AK1, EIF2AK2, EIF3E, EIF4A1, EIF4A2, EIF4A3, EIF4B, EIF4E, EIF4G1, ELAC1, ELAC2, ELAVL4, ELF1, ELF2, ELF3, ELF4, ELF5, ELK1, ELK3, ELK4, ELL, ELL2, ELL3, ELOA, ELOA2,
ELOA3BP, ELOA3DP, ELOB, ELOC, ELOF1, ELP1, ELP2, ELP3, ELP4, ELP5, ELP6, EME1, EME2, EMG1, EMSY, ENDOD1, ENDOG, ENDOU, ENDOV, ENO1, ENPP1, ENPP2, ENPP3, ENPP4, ENTPD1,
ENTPD2, ENTPD3, ENTPD4, ENTPD5, ENTPD8, ENY2, EOMES, EP300, EPAS1, EPC1, EPC2, EPHX1, EPHX2, EPRS1, ERBB2, ERBB4, ERCC1, ERCC2, ERCC3, ERCC4, ERCC5, ERCC6, ERCC6L2, ERCC8, EREG,
ERF, ERG, ERH, ERI1, ERI2, ERI3, ERN1, ERN2, ESCO2, ESF1, ESR1, ESR2, ESRP1, ESRP2, ESRRA, ESRRB, ESRRG, ESS2, ESX1, ETF1, ETS1, ETS2, ETV1, ETV2, ETV3,
ETV3L, ETV4, ETV5, ETV6, ETV7, EWSR1, EXD1, EXD2, EXD3, EXO1, EXO5, EXOG, EXOSC1, EXOSC10, EXOSC2, EXOSC3, EXOSC4, EXOSC5, EXOSC6, EXOSC7, EXOSC8, EXOSC9, EXTL2, EYA1, EYA2,
EYA3, EYA4, EZH1, EZH2, FAAP100, FAAP20, FAAP24, FAH, FAM111A, FAM120B, FAM170A, FAN1, FANCA, FANCB, FANCC, FANCD2, FANCE, FANCF, FANCG, FANCI, FANCL, FANCM, FARS2, FARSA, FARSB,
FASLG, FBH1, FBL, FBXO6, FCF1, FDXACB1, FECH, FEN1, FERD3L, FEV, FEZF1, FEZF2, FGFR1, FHIT, FHL2, FIGLA, FIGNL1, FIP1L1, FIZ1, FKBP6, FLAD1, FLI1, FLII, FLNA, FMO1,
FMO2, FOLH1, FOLR1, FOS, FOSB, FOSL1, FOSL2, FOXA1, FOXA2, FOXA3, FOXB1, FOXB2, FOXC1, FOXC2, FOXD1, FOXD2, FOXD3, FOXD4, FOXD4L1, FOXD4L3, FOXD4L4, FOXD4L5, FOXD4L6, FOXE1, FOXE3,
FOXF1, FOXF2, FOXG1, FOXH1, FOXI1, FOXI2, FOXI3, FOXJ1, FOXJ2, FOXJ3, FOXK1, FOXK2, FOXL1, FOXL2, FOXM1, FOXN1, FOXN2, FOXN3, FOXN4, FOXO1, FOXO3, FOXO4, FOXP1, FOXP2, FOXP3,
FOXP4, FOXQ1, FOXR1, FOXR2, FOXS1, FPGS, FRG1, FRYL, FSTL3, FTCD, FTO, FTSJ1, FTSJ3, FUBP1, FUBP3, FUS, FUT8, FXN, FYRD1, FZR1, G3BP1, G6PC1, G6PD, GABPA, GABPB1,
GABPB2, GADD45A, GALT, GAR1, GARS1, GART, GATA1, GATA2, GATA3, GATA4, GATA5, GATA6, GATAD2A, GATAD2B, GATB, GATC, GBX1, GBX2, GCDH, GCFC2, GCH1, GCK, GCKR, GCM1, GCM2,
GCNT4, GDA, GEMIN2, GEMIN4, GEMIN5, GEMIN6, GEMIN7, GEN1, GFI1, GFI1B, GFPT1, GFPT2, GFUS, GIN1, GINS1, GINS2, GINS3, GINS4, GLI1, GLI2, GLI3, GLIS1, GLIS2, GLIS3, GLRX,
GLRX2, GLYR1, GMDS, GMEB1, GMEB2, GMNC, GMPPA, GMPPB, GMPR, GMPR2, GMPS, GNAS, GNE, GNMT, GNPNAT1, GOT2, GPATCH1, GPBP1, GPBP1L1, GPD1, GPD1L, GPER1, GPR37, GPX1, GRHL1,
GRHL2, GRHL3, GRIN2A, GRSF1, GSK3A, GSK3B, GSPT1, GSPT2, GSR, GSTM1, GSTM2, GSTM3, GSTM4, GSTZ1, GSX1, GSX2, GTF2A1, GTF2A1L, GTF2A2, GTF2B, GTF2E1, GTF2E2, GTF2F1, GTF2F2, GTF2H1,
GTF2H3, GTF2H4, GTF2H5, GTF2I, GTF2IRD1, GTF2IRD2, GTF2IRD2B, GTF3A, GTF3C1, GTF3C2, GTF3C3, GTF3C4, GTF3C5, GTF3C6, GTPBP3, GUCA2B, GUCY1A1, GUCY1A2, GUCY1B1, GUCY2C, GUCY2D, GUCY2F, GUK1, GZF1, H1-0,
H1-7, H2AB1, H2AC25, H2AX, H3-4, H6PD, HAAO, HABP4, HACE1, HAL, HAND1, HAND2, HAO2, HARBI1, HARS1, HARS2, HBP1, HCFC1, HDAC1, HDAC10, HDAC11, HDAC2, HDAC3, HDAC4, HDAC5,
HDAC6, HDAC7, HDAC8, HDAC9, HDC, HDGF, HDGFL2, HEATR1, HELB, HELLS, HELQ, HELT, HELZ2, HEMK1, HENMT1, HERC2, HES1, HES2, HES3, HES4, HES5, HES6, HES7, HESX1, HEXIM1,
HEXIM2, HEY1, HEY2, HEYL, HGD, HHEX, HIBADH, HIC1, HIC2, HIF1A, HIF1AN, HIF3A, HINFP, HINT1, HIP1, HIPK1, HIPK2, HIPK3, HIRA, HIVEP1, HIVEP2, HIVEP3, HLF, HLTF, HLX,
HMBOX1, HMBS, HMG20A, HMG20B, HMGA1, HMGA2, HMGB1, HMGB2, HMGB3, HMGCR, HMGN1, HMGN5, HMOX1, HMOX2, HMX1, HMX2, HMX3, HNF1A, HNF1B, HNF4A, HNF4G, HNRNPA0, HNRNPA1, HNRNPA1L2, HNRNPA2B1,
HNRNPA3, HNRNPC, HNRNPD, HNRNPDL, HNRNPF, HNRNPH1, HNRNPH2, HNRNPH3, HNRNPK, HNRNPL, HNRNPLL, HNRNPM, HNRNPR, HNRNPU, HNRNPUL1, HOMEZ, HOPX, HORMAD1, HOXA1, HOXA10, HOXA11, HOXA13, HOXA2, HOXA3, HOXA4,
HOXA5, HOXA6, HOXA7, HOXA9, HOXB1, HOXB13, HOXB2, HOXB3, HOXB4, HOXB5, HOXB6, HOXB7, HOXB8, HOXB9, HOXC10, HOXC11, HOXC12, HOXC13, HOXC4, HOXC5, HOXC6, HOXC8, HOXC9, HOXD1, HOXD10,
HOXD11, HOXD12, HOXD13, HOXD3, HOXD4, HOXD8, HOXD9, HPD, HPDL, HPRT1, HPX, HR, HSD17B10, HSF1, HSF2, HSF2BP, HSF4, HSF5, HSPA8, HSPD1, HTATSF1, HTR1A, HTR2B, HTR2C, HUS1,
HUS1B, HUWE1, IARS1, IARS2, IBA57, ICE1, ICE2, ID1, ID2, ID3, ID4, IDH1, IDH3B, IDO1, IDO2, IFI16, IFT57, IGF1, IGF2, IGFBP4, IGHMBP2, IKBKG, IKZF1, IKZF2, IKZF3,
IKZF4, IKZF5, IL16, IL33, ILF2, ILF3, IMP3, IMP4, IMPDH1, IMPDH2, ING2, ING3, ING4, ING5, INIP, INO80, INO80B, INO80C, INO80D, INO80E, INSM1, INSM2, INTS1, INTS10, INTS11,
INTS12, INTS2, INTS3, INTS4, INTS5, INTS6, INTS7, INTS8, INTS9, IRAK1BP1, IREB2, IRF1, IRF2, IRF2BP1, IRF2BP2, IRF3, IRF4, IRF5, IRF6, IRF7, IRF8, IRF9, IRX3, IRX5, ISG20,
ISG20L2, ISX, ITGB1BP1, ITGB3BP, ITPA, IVNS1ABP, IWS1, IYD, JADE1, JARID2, JAZF1, JDP2, JMJD1C, JMJD6, JMY, JUN, JUNB, JUND, KANK1, KANK2, KARS1, KASH5, KAT2A, KAT2B, KAT5,
KAT6A, KAT6B, KAT7, KAT8, KCNAB2, KCNIP3, KCNQ1, KCTD1, KCTD13, KDM1A, KDM1B, KDM2A, KDM2B, KDM3A, KDM3B, KDM4A, KDM4B, KDM4C, KDM4D, KDM4E, KDM5A, KDM5B, KDM5C, KDM7A, KDM8,
KEAP1, KHDRBS1, KHDRBS2, KHDRBS3, KHSRP, KIF22, KIN, KLF1, KLF10, KLF11, KLF12, KLF13, KLF15, KLF16, KLF17, KLF2, KLF3, KLF4, KLF5, KLF6, KLF7, KLF8, KLF9, KLHDC3, KLHL31,
KMO, KMT2A, KMT2B, KMT2C, KMT2D, KMT2E, KMT5A, KMT5B, KMT5C, KPNA1, KPNA2, KPNB1, KRABD2, KRR1, KYAT1, KYAT3, KYNU, L3MBTL1, L3MBTL2, L3MBTL3, L3MBTL4, LAGE3, LARP6, LARP7, LARS1,
LARS2, LAS1L, LBH, LBX1, LBX2, LCMT2, LCOR, LCORL, LDB1, LDHB, LDHC, LEF1, LEO1, LGALS3, LHX1, LHX2, LHX3, LHX4, LHX5, LHX6, LHX8, LIF, LIG1, LIG3, LIG4,
LIMD1, LIN28A, LIN28B, LIN52, LIN54, LIN9, LITAF, LMBRD1, LMCD1, LMO2, LMO3, LMO4, LMX1A, LMX1B, LOC81691, LONP1, LOXL2, LPIN1, LPIN2, LPXN, LRIF1, LRPPRC, LRRFIP1, LRTOMT, LRWD1,
LSM1, LSM10, LSM11, LSM2, LSM3, LSM4, LSM5, LSM6, LSM7, LSM8, LTF, LUC7L3, LY6E, LYL1, LZTS1, M1AP, MACC1, MACROD1, MACROD2, MAD2L2, MAEL, MAF, MAF1, MAFA, MAFB,
MAFF, MAFG, MAFK, MAGEA1, MAGI3, MAGOH, MAGOHB, MAK, MAML1, MAML2, MAML3, MAMLD1, MAMSTR, MAOA, MAOB, MAP2K6, MAP3K7, MAP3K9, MAPDA, MAPK1, MAPK11, MAPK12, MAPK13, MAPK14, MAPK3,
MARF1, MARS1, MARS2, MAT1A, MAT2A, MAT2B, MAX, MAZ, MBD1, MBD2, MBD3, MBD3L1, MBD3L3, MBD3L4, MBD4, MBNL1, MBNL2, MBNL3, MBTD1, MC1R, MCCC2, MCEE, MCIDAS, MCM10, MCM2,
MCM3, MCM3AP, MCM4, MCM5, MCM6, MCM7, MCM8, MCM9, MCMBP, MCMDC2, MCRS1, MCTS1, MDC1, MDFIC, MDH1, MDH2, ME1, MEAF6, MECOM, MECP2, MED1, MED10, MED11, MED12, MED12L,
MED13, MED13L, MED14, MED15, MED16, MED17, MED18, MED19, MED20, MED21, MED22, MED23, MED24, MED25, MED26, MED27, MED28, MED29, MED30, MED31, MED4, MED6, MED7, MED8, MED9,
MEF2A, MEF2C, MEF2D, MEI4, MEIOB, MEIS1, MEIS2, MEN1, MEOX1, MEOX2, MEPCE, MESP1, MESP2, METTL1, METTL14, METTL15, METTL16, METTL25B, METTL2A, METTL2B, METTL3, METTL4, MGA, MGAT1, MGME1,
MGMT, MIDEAS, MIER1, MIER2, MIER3, MITF, MIXL1, MKX, MLF1, MLH1, MLH3, MLLT1, MLLT10, MLLT3, MLX, MLXIP, MLXIPL, MLYCD, MMAA, MMAB, MMACHC, MMADHC, MMS19, MMS22L, MMUT,
MNAT1, MND1, MNDA, MNT, MNX1, MOCS3, MORF4L1, MORF4L2, MOV10, MOV10L1, MPG, MPHOSPH10, MPHOSPH6, MPHOSPH8, MPI, MPP1, MPP2, MPP3, MRE11, MRGBP, MRI1, MRM1, MRM2, MRM3, MRPL12,
MRPL44, MRTFA, MRTFB, MSC, MSGN1, MSH2, MSH3, MSH4, MSH5, MSH6, MSL3, MSX1, MSX2, MT-ATP6, MT-ATP8, MT-CO1, MTA1, MTA2, MTAP, MTERF1, MTERF2, MTERF3, MTERF4, MTF1, MTFMT,
MTHFD1, MTHFD1L, MTHFD2, MTHFD2L, MTHFR, MTO1, MTOR, MTPAP, MTPN, MTR, MTREX, MTRR, MUM1, MUS81, MUTYH, MXD1, MXD3, MXD4, MXI1, MYB, MYBBP1A, MYBL1, MYBL2, MYC, MYCBP,
MYCBP2, MYEF2, MYF5, MYF6, MYNN, MYO18A, MYO5A, MYOCD, MYOD1, MYOG, MYPOP, MYRF, MYSM1, MYT1, MYT1L, MZF1, N4BP2, NAA15, NAB1, NAB2, NABP1, NABP2, NACA, NACC1, NACC2,
NADK, NADK2, NADSYN1, NAF1, NAMPT, NANOG, NANOS2, NAP1L1, NAPRT, NARS1, NARS2, NASP, NAT14, NAXD, NAXE, NBAS, NBN, NCAPD2, NCAPD3, NCAPG, NCAPG2, NCAPH, NCAPH2, NCBP1, NCBP2,
NCOA1, NCOA2, NCOA3, NCOA4, NCOA5, NCOA6, NCOA7, NCOR1, NCOR2, NDN, NDUFA10, NDUFS1, NEDD4L, NEIL1, NEIL2, NEIL3, NELFA, NELFB, NELFCD, NELFE, NEUROD1, NEUROD2, NEUROD4, NEUROD6, NEUROG1,
NEUROG2, NEUROG3, NEXMIF, NFAT5, NFATC1, NFATC2, NFATC3, NFATC4, NFE2, NFE2L1, NFE2L2, NFE2L3, NFE4, NFIA, NFIB, NFIC, NFIL3, NFIX, NFKB1, NFKB2, NFKBIB, NFKBIZ, NFRKB, NFX1, NFXL1,
NFYA, NFYB, NFYC, NGDN, NHEJ1, NHLH1, NHLH2, NHP2, NIF3L1, NIFK, NIPSNAP2, NKAP, NKRF, NKX2-1, NKX2-2, NKX2-3, NKX2-5, NKX2-6, NKX2-8, NKX3-1, NKX3-2, NKX6-1, NKX6-3, NLK, NME1,
NME3, NME4, NME5, NME6, NME7, NME8, NME9, NMI, NMNAT1, NMNAT2, NMNAT3, NMRK1, NMRK2, NOBOX, NOC2L, NOC4L, NOCT, NOL11, NOL3, NOL6, NOL8, NOL9, NOLC1, NONO, NOP10,
NOP14, NOP2, NOP56, NOP58, NOTCH1, NOTCH2, NOTCH3, NOTCH4, NOTO, NOVA1, NOX1, NPAS1, NPAS2, NPAS3, NPAS4, NPAT, NPM1, NPM3, NPPA, NPPB, NPPC, NPR1, NPR2, NR0B1, NR0B2,
NR1D1, NR1D2, NR1H2, NR1H3, NR1H4, NR1I2, NR1I3, NR2C1, NR2C2, NR2C2AP, NR2E1, NR2E3, NR2F1, NR2F2, NR2F6, NR3C1, NR3C2, NR4A1, NR4A2, NR4A3, NR5A1, NR5A2, NR6A1, NRBF2, NRBP1,
NRF1, NRIP1, NRIP2, NRL, NSA2, NSD1, NSD2, NSD3, NSF, NSMCE1, NSMCE2, NSMCE3, NSMCE4A, NSRP1, NSUN2, NSUN4, NSUN5, NT5C, NT5C1A, NT5C2, NT5C3A, NT5C3B, NT5E, NT5M, NTHL1,
NUDT1, NUDT12, NUDT15, NUDT16, NUDT18, NUDT2, NUDT21, NUDT3, NUDT4, NUDT5, NUDT7, NUDT9, NUFIP1, NUP107, NUP133, NUP153, NUP155, NUP160, NUP188, NUP205, NUP210, NUP214, NUP35, NUP37, NUP42,
NUP43, NUP50, NUP54, NUP58, NUP62, NUP85, NUP88, NUP93, NUP98, NUPR1, NUSAP1, NYNRIN, OARD1, OAS2, OAS3, OCA2, OCLN, OGA, OGDH, OGG1, OLIG1, OLIG2, OLIG3, ONECUT1, ONECUT2,
ONECUT3, ORC1, ORC2, ORC3, ORC4, ORC5, ORC6, OSGEP, OSGEPL1, OSR1, OTP, OTUB1, OVOL1, OVOL2, OVOL3, PA2G4, PABPC1, PABPC1L, PABPC3, PABPC4, PABPN1, PADI4, PAF1, PAH, PAICS,
PAIP1, PALB2, PAN2, PAN3, PANK1, PANK2, PANK3, PANK4, PAPOLA, PAPOLB, PAPOLG, PAPSS1, PAPSS2, PARN, PARP1, PARP14, PARP15, PARP2, PARP3, PARP4, PARP9, PARPBP, PARS2, PATL1, PATZ1
